Organism: Rattus norvegicus
Source: Alliance of Genome Resources disease annotations
Evidence codes: IEA electronic annotation

Associated genes (1):
- Gsn (gelsolin): implicated via orthology, IEA based on GSN (Hsa)

Disease: Finnish type amyloidosis
An amyloidosis that is characterized by abnormal deposits of amyloid protein that mainly affect the eyes, nerves and skin and has material basis in mutations in the gelsolin gene (GSN), and has symptom corneal lattice dystrophy, has symptom bilateral facial paralysis, has symptom cutis laxa.
Identifier: DOID:0050637
Synonyms: AGel amyloidosis; amyloid cranial neuropathy with lattice corneal dystrophy; amyloidosis 5; amyloidosis due to mutant gelsolin; amyloidosis V; cerebral amyloid angiopathy, GSN-related
Parent terms: is a primary cutaneous amyloidosis; is a lattice corneal dystrophy
